Organism: Drosophila melanogaster
Source: Gene Ontology annotations
Aspect: molecular function
Evidence codes: IBA biological aspect of ancestor; IDA direct assay; IEA electronic annotation

Genes annotated directly (1):
- MsrA (Methionine sulfoxide reductase A): enables, IDA PMID:12145281; IDA PMID:30529269; IEA; IBA

GO term: peptide-methionine (S)-S-oxide reductase activity
Catalysis of the reaction: L-methionyl-[protein] + [thioredoxin]-disulfide + H2O = L-methionyl-(S)-S-oxide-[protein] + [thioredoxin]-dithiol.
Identifier: GO:0008113
Synonyms: methionine sulfoxide (protein) reductase activity; peptide-methionine-(S)-S-oxide reductase activity; protein-methionine-S-oxide reductase activity
Parent terms: is a oxidoreductase activity, acting on a sulfur group of donors, disulfide as acceptor; is a catalytic activity, acting on a protein
